positive regulation of cytokine production
Homo sapiens, miEAA, miRPathDB GO Biological process mature

microRNAs (21):
- hsa-miR-106a-5p
- hsa-miR-125a-5p
- hsa-miR-1277-3p
- hsa-miR-135a-5p
- hsa-miR-138-5p
- hsa-miR-143-3p
- hsa-miR-145-5p
- hsa-miR-146a-5p
- hsa-miR-146b-5p
- hsa-miR-199a-5p
- hsa-miR-200a-3p
- hsa-miR-21-5p
- hsa-miR-223-3p
- hsa-miR-26a-5p
- hsa-miR-320c
- hsa-miR-34a-5p
- hsa-miR-34b-5p
- hsa-miR-423-3p
- hsa-miR-4254
- hsa-miR-451a
- hsa-miR-574-3p
